Organism: Mus musculus
Source: Gene Ontology annotations
Aspect: biological process
Evidence codes: IDA direct assay; IEA electronic annotation; IGI genetic interaction; IMP mutant phenotype; ISO sequence orthology; ISS sequence or structural similarity

Genes annotated directly (10):
- Adrb1 (adrenergic receptor, beta 1): involved in, ISO
- Adrb2 (adrenergic receptor, beta 2): acts upstream of or within, IGI with Chrm3 (negatively regulates smooth muscle contraction) PMID:12925702; IGI with Tbxa2r (negatively regulates smooth muscle contraction) PMID:12925702
- Adrb3 (adrenergic receptor, beta 3): involved in, ISS; ISO
- Calca (calcitonin/calcitonin-related polypeptide, alpha): acts upstream of or within, IDA (negatively regulates smooth muscle contraction) PMID:9322931 | involved in, ISO
- Calcrl (calcitonin receptor-like): involved in, ISO
- Irag1 (inositol 1,4,5-triphosphate receptor associated 1): acts upstream of or within, IMP (occurs in intestine smooth muscle) PMID:15483626
- Kcnma1 (potassium large conductance calcium-activated channel, subfamily M, alpha member 1): involved in, IEA
- Prkg1 (protein kinase, cGMP-dependent, type I): acts upstream of or within, IMP (occurs in intestine smooth muscle) PMID:15483626
- Ptger2 (prostaglandin E receptor 2 (subtype EP2)): involved in, ISO; IEA
- Ptgs2 (prostaglandin-endoperoxide synthase 2): involved in, ISO

Further genes annotated to more specific terms (15):
Adora2b Adra2a Adra2c Arhgap42 C3 Dock4 Dock5 Gucy1a1 Ins1 Ins2 Ptger3 Ptger4 Rgs2 Sod1 Stub1

GO term: negative regulation of smooth muscle contraction
Any process that stops, prevents, or reduces the frequency, rate or extent of smooth muscle contraction.
Identifier: GO:0045986
Synonyms: down regulation of smooth muscle contraction; down-regulation of smooth muscle contraction; downregulation of smooth muscle contraction
Parent terms: is a regulation of smooth muscle contraction; is a negative regulation of muscle contraction
Regulates: negatively regulates smooth muscle contraction
Child terms with annotated genes: relaxation of vascular associated smooth muscle (9); negative regulation of uterine smooth muscle contraction (2); negative regulation of gastro-intestinal system smooth muscle contraction (3); negative regulation of vascular associated smooth muscle contraction (5)
